Organism: Caenorhabditis elegans
Source: Alliance of Genome Resources disease annotations
Evidence codes: IEA electronic annotation

Associated genes (1):
- fshr-1 (G-protein coupled receptors family 1 profile domain-containing protein): implicated via orthology, IEA based on TSHR (Hsa)

Disease: congenital nongoitrous hypothyroidism 1
A congenital hypothyroidism that has material basis in mutation in the TSHR gene on chromosome 14q31.
Identifier: DOID:0070126
Synonyms: CHNG1; HYPOTHYROIDISM DUE TO TSH RECEPTOR MUTATIONS; Hypothyroidism, Nonautoimmune
Parent terms: is a autosomal recessive disease; is a Congenital Nongoitrous Hypothyroidism
